# NR1D2 (nuclear receptor subfamily 1 group D member 2)

Organism: Homo sapiens
Source: ChEA3 tissue library, skin
Content: genes co-expressed with the factor in samples of this tissue

Co-expressed genes (300):
YTHDC1, PRKAA1, MOB1B, NAB1, PREPL, OSBPL8, AFTPH, PI4K2B, PPP1R2, CLCN3, KIF13A, CHPT1, ZBTB18, EGLN1, CTDSPL2, RAB14, MKRN1, IPMK, CPEB2, RAB6A, SIAH1, SMIM13, FEM1B, PCMTD1, ACBD3,
GAN, CMPK1, OBI1, TM9SF3, PLEKHF2, FAM135A, SLC19A2, POLR2M, TMEM168, PPP4R3A, HIPK1, NEBL, CLEC2A, DDX3X, ACTR3, RORA, STK24, PAQR3, LDLRAD3, TSPAN13, MIER3, GALNT1, ZBTB6, RAB10, MSL2,
LSM14A, SMNDC1, MAP4K5, SPOPL, ZBTB43, CLINT1, CLPX, RNF11, ZC3H11A, YTHDC2, PPP3CB, AADACL2, PDCD4, CLDND1, ARHGAP12, TMEM106B, SMARCAD1, PPM1B, RALA, SDE2, SRRM1, YTHDF2, REST, NPTN, OTUD1,
AP1AR, MTND5P26, USP12, ZC2HC1A, HAL, BRWD3, XK, ZBTB33, UBE4B, FBXL3, SH3BP2, RP11-569G9.7, ZFAND6, CD1A, ID4, FBXW7, SHOC2, LRRC1, PRRC1, NUDT4, TAF1, KMT2E, RETREG1, GCH1, FAM13C,
RASA2, PSMD5, VPS36, BCL11B, SLC22A3, CNOT6, MAPK8, ANKRD46, FBXO45, ANKRD13C, PJA2, CLDN8, SLC30A9, CUL3, PCF11, TFAP2C, KIF21A, HECA, CDC37L1, GOLPH3, GLCCI1, AXIN2, SASH1, BTC, MBNL2,
MAP3K2, ADSS2, CH507-9B2.9, CA13, AFF1, RMND5A, NPY1R, GJA1, ACADL, BCAP29, OXR1, TMEM65, RP11-493E3.1, AC025335.1, EPS15, C11orf71, TPRG1, CD9, HYCC2, LRIG2, FAM76B, LMBRD2, PER3, YTHDF1, P2RY14,
ARL5A, UBE3A, SLAIN2, NHLRC2, ZNF273, TNFRSF13C, SGPP1, AC079753.5, MAP3K1, GTF2A1, GRIP1, UBL3, RNF149, RWDD4, TRAPPC6B, C2orf69, SNIP1, CD1E, DCK, CPEB3, TNFRSF19, MBTD1, LEPR, TANC1, ITPRID2,
MPZL3, GLTP, IKZF5, CILK1, KIF5B, NAA30, RIOX2, RAD23B, PPP1R14C, MDFIC, SLC9C1, PPP6C, BPIFC, ATP7A, MAF, RAB1A, RAP2A, ZNF548, TUSC1, TAPT1, IL33, H3-3A, PHF10, HOOK3, TIFA,
CTNNBIP1, TRIT1, KLRF2, FBXO3, CFAP97, SRSF2, FAM153A, NDUFA5, PLEKHA1, ELOVL7, RERGL, ENDOU, CD164, ZDHHC21, GPAT3, CMTM6, RUNDC3B, MTMR6, NFIB, PCDHB4, MFSD1, FZD6, MMD, P2RY1, CCSER2,
SMIM14, RAB3D, RYBP, ZRANB2, GABPA, MYB, TULP4, ANKRD62P1, ELMOD1, RAB6D, DLG2, GIPC2, ETV3, TJP1, ARAP2, MEAF6, MED13, KRT77, CCL15-CCL14, SHTN1, CUL4A, NAP1L2, SLC22A5, BCL11A, PRKAR1A,
CDK17, CCL14, MAT2B, CLIP4, PANK1, CCNT1, ZNF677, GATM, USP6, ATF1, SPAG16, MYO6, TMED2, OARD1, SMAD5, GNG12, FOSL2, PURB, ATAD2B, JMY, UBP1, SLC25A30, KLHL15, NHLH2, TTC32,
PCGF5, ATP1B1, TET3, YPEL2, NIPAL1, AP000889.2, PCYT1A, MYLK4, AC002310.17, ARID4B, VBP1, CANX, CCDC117, EPPK1, SNX16, ZMYND11, MTMR1, BMI1, SLC28A3, TGFBR3, GPBP1L1, SOX6, BAG5, KLF11, LMBRD1
